regulation of cytoplasmic translational termination
Schizosaccharomyces pombe, Gene Ontology annotations

Any process that modulates the frequency, rate or extent of cytoplasmic translational termination.

Identifier: GO:1990580
Parent terms: is a regulation of translational termination; is a regulation of cytoplasmic translation
Regulates: regulates cytoplasmic translational termination
Aspect: biological process
Evidence codes: ISO sequence orthology

Genes annotated directly (1):
- itt1 (ubiquitin-protein ligase E3): involved in, ISO
